Organism: Danio rerio
Source: Gene Ontology annotations
Aspect: biological process
Evidence codes: IBA biological aspect of ancestor; IEA electronic annotation; IPI physical interaction; ISS sequence or structural similarity

Genes annotated directly (2):
- meis1b (Meis homeobox 1 b): acts upstream of or within, IPI with pbx4 PMID:11684652
- syvn1 (synovial apoptosis inhibitor 1, synoviolin): involved in, IEA

Genes annotated directly: involved in, ISS (6):
- bag6l (BCL2 associated athanogene 6, like)
- gapdh (glyceraldehyde-3-phosphate dehydrogenase)
- glmp (glycosylated lysosomal membrane protein)
- mfsd1 (major facilitator superfamily domain containing 1)
- park7 (parkinson protein 7)
- usp13 (ubiquitin specific peptidase 13)

Genes annotated directly: involved in, IBA (6):
bag2, bag4, cdc37l1, hsp90ab1, mdm4, mul3

GO term: protein stabilization
Any process involved in maintaining the structure and integrity of a protein and preventing it from degradation or aggregation.
Identifier: GO:0050821
Synonyms: positive regulation of protein stability; protein stabilisation
Parent terms: is a regulation of protein stability
